Organism: Homo sapiens
Source: Human Reference Atlas ASCT+B tables
Organ: spleen
References: O’Malley, Dennis P., Tracy I. George, Attilio Orazi, and Susan L. Abbondanzo. 2009. Benign and Reactive Conditions of Lymph Node and Spleen. American Registry of Pathology. https://doi.org/10.55418/9781933477060.; https://doi.org/10.55418/9781933477060.; https://doi.org/10.1046/j.1365-2567.1997.00328.x; https://doi.org/10.1111/j.1365-2567.2007.02710.x; https://doi.org/10.1186/s13059-019-1906-x

Gene markers (2):
APOE+, CD5L+

Protein markers (5):
CD163+, CD206+/-, CD169+, CD68+, DC-SIGN+/-

Cell type: Splenic perifollicular zone macrophage, spleen
Located in: Perifollicular Zone
